Disease: polycystic liver disease 3
Species: Mus musculus
Database: Alliance of Genome Resources disease annotations
Description: A liver disease characterized by the development of multiple liver cysts that usually becomes apparent in adulthood that has material basis in heterozygous mutation in the ALG8 gene on chromosome 11q14.
Identifier: DOID:0060976
Synonyms: PCLD3; polycystic liver disease 3 with or without kidney cysts
Parent terms: is a polycystic liver disease
Evidence codes: IEA electronic annotation

Associated genes (1):
- Alg8 (ALG8 alpha-1,3-glucosyltransferase): implicated via orthology, IEA based on ALG8 (Hsa)
